Organism: Homo sapiens
Source: Harmonizome dataset Sanger Dependency Map Cancer Cell Line Proteomics
Set type: cell line
Association: gene-cell line associations by differential expression of genes across cell lines
Measurement: protein expression by mass spectrometry

Higher abundance (99):
ACTG1P22, AFG3L2, ANXA7, ANXA8, ANXA8L1, AQR, ASCC3, ATXN7L3B, CAMK2G, CCDC6, CDC23, CDS2, CHD5, CHMP3, CMIP, COL6A3, COMT, CRKL, DDC, DDT, DFFA, DPY30, ECT2, EIF2AK2, EML4,
FLAD1, GINS2, GLMN, HADHA, HADHB, HSPA2, KPNA3, KRT75, LOC105375484, LUM, MAPK1, MAPK15, MED19, MEMO1, MRGBP, MSH2, MSH6, MTA3, MTOR, NADK2, NDUFAF7, NSUN2, NSUN5, PLD3, POMP,
PPM1B, PPM1G, PPME1, PPP1R13L, PPP4C, PPP4R1, PRPF3, PRPF38B, PRPF4, PSMD5, PTRHD1, RAI1, RNA5SP229, SDF2L1, SEC24C, SF3B6, SFN, SLC1A3, SLC25A10, SLC29A2, SLC35F6, SLC4A1AP, SLIRP, SNAP29, SPAST,
SPECC1L, STAT3, STAU1, STOML2, SUOX, SUPV3L1, SUSD2, TAF12, TAX1BP1, TNS3, TOR2A, TRAF2, TUBB6, TWSG1, UBE2L3, USP14, USP39, WDR13, WDR3, WDR37, WDR4, YKT6, YTHDC2, YTHDF1

Lower abundance (100):
SLC4A7, RPF2, PALM, PEX5L, CCDC93, BANF1, TMEM109, TICRR, SDK1, EXOSC8, TMEM238, PLA2G15, FYCO1, PTAR1, GPX8, LOC440792, PDCL3, SLC30A9, CFAP20, SMARCA1, GMEB1, UQCC1, OR52N2, OCLN, LIPA,
SVIL, VRK3, SLC25A6, ARHGEF12, ELF2, CFAP45, DLG3, HNRNPA1, UBXN6, TLN2, ANKRD17, OBSL1, HMGN3, GALT, MGME1, FAM193B, DNMBP, PEX16, AMFR, SCAMP1, LOC105373961, IQSEC1, CASKIN2, TTTY16, VDAC3,
CEACAM1, YBEY, RHOG, GIPC2, PET100, LOC102724978, ADAM17, SUN5, MEAF6, PHYKPL, CDC26, MAFF, NEDD4L, ASF1A, TAF7, QKI, RARS2, DYNLL2, SLC25A11, CSRP2, MACROD1, PAPOLG, GCC2, PHIP, KDM1B,
CLIP2, MESTP1, PXDN, ATN1, LOC105377427, VPS51, TJP3, PLEKHF2, PARP4, JUND, BRD3, POLR2F, PM20D2, LOC105374084, NDUFAF4, NUDT16, DHX36, SLC25A22, B3GAT3, CD151, ETFDH, ZNF296, SPARC, ERH, HNRNPUL2

Gene set: TE-1
cell line derived from Esophageal Squamous Cell Carcinoma Tumour (Cell Model Passports, SIDM00369)
Link: https://cellmodelpassports.sanger.ac.uk/passports/SIDM00369
